Organism: Homo sapiens
Source: DISEASES (Jensen lab), knowledge channel; confidence from 1 to 5

Genes annotated directly: confidence 5, MedlinePlus (6):
- GABRR3 (gamma-aminobutyric acid type A receptor subunit rho3)
- GABRA5 (gamma-aminobutyric acid type A receptor subunit alpha5)
- GABRA4 (gamma-aminobutyric acid type A receptor subunit alpha4)
- GABRB3 (gamma-aminobutyric acid type A receptor subunit beta3)
- GABRR1 (gamma-aminobutyric acid type A receptor subunit rho1)
- GABRB1 (gamma-aminobutyric acid type A receptor subunit beta1)

Term: ICD10:F25
